Organism: Xenopus laevis
Source: Gene Ontology annotations
Aspect: biological process
Evidence codes: IEA electronic annotation; ISS sequence or structural similarity

Genes annotated directly (2):
- nxnl1.L (nucleoredoxin like 1 L homeolog): acts upstream of or within, IEA; ISS
- nxnl2.L (nucleoredoxin like 2 L homeolog): acts upstream of or within, IEA

GO term: photoreceptor cell maintenance
Any process preventing the degeneration of the photoreceptor, a specialized cell type that is sensitive to light.
Identifier: GO:0045494
Parent terms: is a multicellular organismal process; part of retina homeostasis
